Gene list: C13orf34
Species: Homo sapiens
Database: Enrichr library BioPlex 2017
Set type: proteins that physically interact with the named protein or belong to its complex
Resource: http://bioplex.hms.harvard.edu/

Genes (12):
- AARSD1 (alanyl-tRNA synthetase domain containing 1)
- DNA2 (DNA replication helicase/nuclease 2)
- DNAJB11 (DnaJ heat shock protein family (Hsp40) member B11)
- EPHA7 (EPH receptor A7)
- LYPD4 (LY6/PLAUR domain containing 4)
- NXF2 (nuclear RNA export factor 2)
- PIGT (phosphatidylinositol glycan anchor biosynthesis class T)
- PLK1 (polo like kinase 1)
- RABGGTB (Rab geranylgeranyltransferase subunit beta)
- TSHR (thyroid stimulating hormone receptor)
- UBE3D (ubiquitin protein ligase E3D)
- WNT4 (Wnt family member 4)
